Organism: Homo sapiens
Source: miEAA, NPInter precursor

microRNAs (2):
- hsa-mir-216b
- hsa-mir-206

microRNA set: ZBTB38
